Adenylate cyclase activating pathway
Homo sapiens, Harmonizome dataset Reactome Pathways 2024

Link: https://reactome.org/PathwayBrowser/#/R-HSA-170660
Set type: pathway
Association: protein-pathway associations from curated pathways
Measurement: association by literature curation

Genes (10):
GNAL, ADCY7, ADCY6, ADCY8, ADCY2, ADCY9, ADCY3, ADCY4, ADCY5, ADCY1
